Zbtb34 (zinc finger and BTB domain containing 34)
Mus musculus, DoRothEA, low-confidence levels D and E

Confidence scale: A (highest, curated) to E (lowest, predicted from motifs or co-expression)

Confidence E, positive mode of regulation (228):
Zfp322a, Max, Rap2a, Rc3h2, Gnrh1, Clk4, Avl9, Zscan29, Zfp24, Fam53c, Sbno1, Fhip2a, Zkscan4, Smim13, Klhl9, Med17, Rsbn1, Smcr8, Rc3h1, Vcpip1, Trim59, Cflar, Slc12a6, Elk4, Otud3,
Pard6b, Zfp281, Crlf3, Gpatch2l, Cmtr2, Zfp128, Mga, Stxbp3, Ttc9c, Cmtm6, Msl1, Ago4, Traf6, Zfp397, Med28, Prr14l, Nxf1, Prpf4b, Mapk14, BC031181, Zfp623, Slc36a1, Gabrr2, Acvr2b, Lrch3,
Pik3cd, Khnyn, Rubcn, Purb, Cpsf6, Pvrig, Elf2, Stat6, Mbd1, Mtmr3, Ssh2, Eed, Snx27, Klhl28, Il6ra, Tial1, Otud1, Ankrd49, Otud4, Rmnd5a, Ctdsp2, Nrbf2, Otulin, Zdhhc7, Ppm1d,
Stk35, Avil, Trim25, Tor1aip2, Zbtb5, Zbtb44, Rbms1, Napb, Sf3b1, Abcc2, Celf1, Atg12, Tmem170, Tbc1d20, Bicd2, Chml, Acin1, Zfp512, Ap2a2, Ankfy1, Nhlrc2, Hinfp, Abcd4, Phaf1, Dip2a,
Stx7, Mex3b, Ikzf5, Mier3, Kctd6, Mitd1, Zbtb26, 9130401M01Rik, Hmbox1, Helz, Retreg3, Ptar1, Rbm48, Papolg, 1810030O07Rik, Ubxn7, Wdr26, Jrkl, Gan, Rnf146, Plekha8, Zfp217, Arhgef2, Pdp1, Ccdc93,
Fbxo33, Gxylt1, Setd5, Spopl, Trp53inp1, Smc6, Haus3, Crygs, AI597479, Dcp2, Klhl36, Tbc1d12, Atxn1, Hycc2, Creb1, Prdm2, Tent4a, Abtb1, Nabp1, Slc35d1, Kin, Brox, Ago3, Mosmo, Zc3h11a,
Ubn2, Zkscan3, Apaf1, Rgp1, Pogk, Resf1, Epg5, Msl2, Fut4, Nup50, Snrnp48, Cbl, Swt1, Tbc1d2b, Rcor1, Tet2, Cyb561d1, Tnrc6b, Madd, Fmnl2, Rest, Marchf7, Rasa2, Dnaaf9, Arap1,
Ccnt2, Nup50l, Taf5, Tlr6, Rnf213, Atxn2, Bub3, Rbm4, Yod1, Numb, Nsd3, Klf3, Sft2d2, Srgap2, Crebrf, 0610030E20Rik, Sp1, Tdg, Tcp11l2, Zfp106, Sh3bp5l, Cc2d1b, Zfp12, Zfp746, Macir,
Trnt1, Rnf111, Kbtbd2, Cdk13, Mex3c, Fbxl20, Mafg, Hic2, Pank2, Nipa1, Zcchc9, Mavs, Wdr37, Trpm7, Zcchc8, Entpd1, Fbxo48, Trim52, Cnep1r1, Nufip2, BC005537, Ammecr1l, Tfec, Exoc8, Ankrd44,
Cipc, Oxsr1, Arid3a
